microRNA set: PMAIP1
Species: Homo sapiens
Database: miEAA, NPInter mature

microRNAs (137):
hsa-miR-103a-2-5p hsa-miR-106a-3p hsa-miR-106b-3p hsa-miR-1182 hsa-miR-1200 hsa-miR-1224-3p hsa-miR-1229-3p hsa-miR-1244 hsa-miR-1248 hsa-miR-125b-5p hsa-miR-1271-5p hsa-miR-1289 hsa-miR-1294 hsa-miR-1297 hsa-miR-130a-3p hsa-miR-138-1-3p hsa-miR-139-3p hsa-miR-140-3p hsa-miR-141-3p hsa-miR-144-3p hsa-miR-145-3p hsa-miR-1468-5p hsa-miR-146a-3p hsa-miR-147a hsa-miR-1537-3p
hsa-miR-15b-3p hsa-miR-16-2-3p hsa-miR-17-3p hsa-miR-186-3p hsa-miR-193a-3p hsa-miR-193b-3p hsa-miR-1976 hsa-miR-199a-3p hsa-miR-199b-3p hsa-miR-200b-3p hsa-miR-200c-3p hsa-miR-205-3p hsa-miR-208a-3p hsa-miR-208b-3p hsa-miR-20a-3p hsa-miR-20b-3p hsa-miR-21-3p hsa-miR-2117 hsa-miR-216b-5p hsa-miR-221-3p hsa-miR-224-3p hsa-miR-23a-3p hsa-miR-23b-3p hsa-miR-23c hsa-miR-26a-2-3p
hsa-miR-26b-3p hsa-miR-27a-3p hsa-miR-27b-3p hsa-miR-29a-3p hsa-miR-29b-2-5p hsa-miR-302b-3p hsa-miR-3065-3p hsa-miR-3120-3p hsa-miR-3129-5p hsa-miR-3158-3p hsa-miR-3163 hsa-miR-3169 hsa-miR-3171 hsa-miR-3180-3p hsa-miR-3192-5p hsa-miR-324-3p hsa-miR-331-3p hsa-miR-335-3p hsa-miR-337-3p hsa-miR-33a-3p hsa-miR-361-3p hsa-miR-369-3p hsa-miR-370-3p hsa-miR-372-3p hsa-miR-374a-3p
hsa-miR-374b-3p hsa-miR-409-3p hsa-miR-4251 hsa-miR-4272 hsa-miR-4273 hsa-miR-4275 hsa-miR-4287 hsa-miR-429 hsa-miR-4307 hsa-miR-4314 hsa-miR-4316 hsa-miR-4324 hsa-miR-4328 hsa-miR-4458 hsa-miR-4465 hsa-miR-448 hsa-miR-449c-3p hsa-miR-4500 hsa-miR-452-3p hsa-miR-488-3p hsa-miR-498-5p hsa-miR-499a-3p hsa-miR-500a-3p hsa-miR-501-3p hsa-miR-502-3p
hsa-miR-502-5p hsa-miR-513a-3p hsa-miR-514b-3p hsa-miR-519d-3p hsa-miR-520g-3p hsa-miR-520h hsa-miR-526b-3p hsa-miR-548l hsa-miR-548p hsa-miR-548x-3p hsa-miR-551b-3p hsa-miR-562 hsa-miR-568 hsa-miR-570-3p hsa-miR-571 hsa-miR-576-3p hsa-miR-577 hsa-miR-579-3p hsa-miR-587 hsa-miR-592 hsa-miR-597-5p hsa-miR-605-5p hsa-miR-607 hsa-miR-624-3p hsa-miR-628-3p
hsa-miR-629-3p hsa-miR-633 hsa-miR-641 hsa-miR-648 hsa-miR-655-3p hsa-miR-759 hsa-miR-767-3p hsa-miR-873-5p hsa-miR-93-3p hsa-miR-934 hsa-miR-96-3p hsa-miR-98-5p
